GO term: copper ion transmembrane transport
Species: Rattus norvegicus
Database: Gene Ontology annotations
Description: The directed movement of copper cation across a membrane.
Identifier: GO:0035434
Synonyms: copper cation transmembrane transport; copper ion membrane transport
Parent terms: is a copper ion transport; is a monoatomic cation transmembrane transport
Child terms with annotated genes: plasma membrane copper ion transport (4); copper ion export (3)
Aspect: biological process
Evidence codes: IBA biological aspect of ancestor; IEA electronic annotation; ISO sequence orthology

Genes annotated directly (4):
- Slc31a1 (solute carrier family 31 member 1): involved in, IEA; IBA
- Slc31a2 (solute carrier family 31 member 2): involved in, IEA
- Slc39a11 (solute carrier family 39, member 11): involved in, IEA
- Slc46a3 (solute carrier family 46, member 3): involved in, IEA

Shown not to apply (1):
- Slc31a2 : acts upstream of or within, ISO

Further genes annotated to more specific terms (6):
- Atox1 (antioxidant 1 copper chaperone)
- Atp7a (ATPase copper transporting alpha)
- Atp7b (ATPase copper transporting beta)
- Cp (ceruloplasmin)
- Slc11a2 (solute carrier family 11 member 2)
- Steap2 (STEAP2 metalloreductase)
